# renal glomerulus atrophy

Organism: Mus musculus (genes given as human orthologs)
Source: Harmonizome dataset MPO Gene-Phenotype Associations
Set type: phenotype
Association: gene-phenotype associations from phenotyping studies of knockout mice
Measurement: association by various assays depending on phenotype

acquired diminution of the size of the capillary loops of the kidney associated with wasting as from death and reabsorbtion of cells, diminished cellular proliferation, decreased cellular volume, pressure, ischemia, malnutrition, reduced function or malfunction, or hormonal changes (Mammalian Phenotype Ontology, MP_0011363)

Genes (8):
G6PC1, UOX, MXI1, GLIS2, REN, SALL1, WWTR1, TCF21

Link: http://www.informatics.jax.org/searches/Phat.cgi?id=MP:0011363
